Organism: Mus musculus
Source: Gene Ontology annotations
Aspect: biological process
Evidence codes: ISO sequence orthology

Genes annotated directly (1):
- Hspa8 (heat shock protein family A (Hsp70) member 8): involved in, ISO

Further genes annotated to more specific terms (165):
S1pr1, Hip1r, Specc1l, Lmod3, Mfn2, Prkcd, Shank1, Sgk1, Vil1, Stmn1, Diaph3, Nav3, Spef1, Wdr47, Shank3, Wasf2, Capg, Arhgap28, Mid1, Prkn, Tpx2, Cdh5, Rhpn2, Ssh1, Scin,
Capza3, Cryab, Smad4, Apc2, Tbcd, Lmod2, Frmd7, Tubb4a, Fhod3, Map6d1, Gmfg, Camsap2, Snca, Rdx, Bbs4, Clasp1, Phldb2, Pak2, Map3k1, Gmfb, Kank4, Map2, Add3, Arhgap6, Ctnna2,
Dnai3, Pfdn6, Flii, Ttbk2, Ppfia1, Pik3r1, Map1a, Trim54, Ssh3, Coro1a, Clasp2, Gsn, Clu, Pik3ca, Fgf13, Atxn7, Coro1b, Pfdn2, Pfdn1, Hdac6, Ldlr, Shroom2, Tmeff2, Tjp1, Tmsb15b2,
Kank2, Mid1ip1, Kank1, Ckap2, Dyrk1a, Rhpn1, Vbp1, Twf2, Cfl1, Dbn1, Clip3, Fkbp4, Cib1, Coro2b, Tmod1, Rp1, Capza1b, Arhgef2, Pfn2, Hdgfl3, Kank3, Cgnl1, Capza1, Taok1, Swap70,
Dlc1, Plekhh2, Tacstd2, Katnb1, Capn1, Oaz3, Capza2, Camsap1, Ccdc88c, Avil, Rab40b, Add2, Gas2l1, Arhgef18, Apoe, Pfn1, Cav3, Was, Eml4, Pecam1, Slit2, Twf1, Ppp1r9a, Arhgef7, Stmn2,
Pick1, Bbof1, Svil, Ckap2l, Add1, Tmod2, Tmod4, Hspg2, F11r, Apc, Myadm, Eml2, Inpp5j, Lima1, Met, Myoc, Camsap3, Mapre1, Tmsb4x, Arfgef1, Lmod1, Arpin, Tpm1, Arap1, Inpp5k,
Mkks, Bmerb1, Tlr2, Evl, Eps8, Tmod3, Gas2l2, Trem2, Capzb, Vill, Ssh2, Cyrib, Pfdn4, Pfdn5, Map1b

GO term: negative regulation of supramolecular fiber organization
Any process that stops, prevents or reduces the frequency, rate or extent of fibril organization.
Identifier: GO:1902904
Parent terms: is a negative regulation of cellular component organization; is a regulation of supramolecular fiber organization
Regulates: negatively regulates supramolecular fiber organization
Child terms with annotated genes: negative regulation of microtubule depolymerization (39); negative regulation of actin filament depolymerization (36); negative regulation of actin filament polymerization (51); negative regulation of microtubule polymerization (16); negative regulation of actin filament bundle assembly (41); negative regulation of actin nucleation (9); negative regulation of sarcomere organization (2); negative regulation of cardiac myofibril assembly (1); negative regulation of amyloid fibril formation (12)
